# eating disorder

Organism: Homo sapiens
Source: Harmonizome dataset GWASdb SNP-Disease Associations
Set type: disease
Association: gene-disease associations by manual GWAS curation
Measurement: genetic association by data aggregation from genome-wide association and other genetic association studies

A specific developmental disorder that is characterized by abnormal eating habits that may involve either insufficient or excessive food intake to the detriment of an individual's physical and emotional health. (Human Disease Ontology, DOID_8670)

Genes (76):
RASGRF2 ATP8A2 FLNB CCDST ROBO2 RUFY1 MACROD2 EMP2 SH2D3C SHC4 CSMD1 SEMA6D BDNF BDNF-AS TBC1D31 SKIL ERBIN CPNE8 CCSAP AKAP7 ANO1 GPR156 SEMA3E C1orf159 LZTS2
CCDC124 PCDHB13 PCGF3 NKAIN3 CHODL GRID1 PERP DAB1 ZNF804B MCTP1 CATSPER3 LOC284395 CAMK1D AKAP6 COL23A1 MAGI3 NTNG1 CCDC69 WWOX SGPP2 NALF1 MSRA ALDH4A1 VGLL4 LRP2
QSOX1 CCDC28B LOXL3 FSTL5 FMNL3 KIF1B SPATS2 E2F5 CRMP1 QPRT ATP2C1 ZC3HAV1 WWP2 DOCK2 GIGYF1 CCDC33 MTHFS EXD2 DMXL1 E2F2 PDZD7 GABPA VILL SGSM3 ZSCAN29
CCDC85C

Link: http://jjwanglab.org/gwasdb/gwasdb2/gwasdb2/go_trait/DOID:8670
